Organism: Mus musculus
Source: Mouse Genome Informatics, Mammalian Phenotype annotations of single-gene genotypes

Genes whose perturbation gives this phenotype (9):
- Adcy9 (adenylate cyclase 9): Adcy9<tm1b(EUCOMM)Wtsi>/Adcy9<tm1b(EUCOMM)Wtsi>
- Atp11a (ATPase, class VI, type 11A): Atp11a<tm1a(KOMP)Wtsi>/Atp11a<tm1a(KOMP)Wtsi>
- B9d2 (B9 protein domain 2): B9d2<tm1a(EUCOMM)Wtsi>/B9d2<tm1a(EUCOMM)Wtsi>
- Chst11 (carbohydrate sulfotransferase 11): Chst11<tm1a(KOMP)Wtsi>/Chst11<tm1a(KOMP)Wtsi>
- Cirsr (corepressor of RBPJ and splicing regulator): Cir1<tm3a(KOMP)Wtsi>/Cir1<tm3a(KOMP)Wtsi>
- Col4a2 (collagen, type IV, alpha 2): Col4a2<em1(IMPC)Wtsi>/Col4a2<em1(IMPC)Wtsi>
- Ehbp1l1 (EH domain binding protein 1-like 1): Ehbp1l1<tm1a(EUCOMM)Wtsi>/Ehbp1l1<tm1a(EUCOMM)Wtsi>
- Tent5c (terminal nucleotidyltransferase 5C): Tent5c<tm1b(KOMP)Wtsi>/Tent5c<tm1b(KOMP)Wtsi>
- Trim45 (tripartite motif-containing 45): Trim45<tm1a(KOMP)Wtsi>/Trim45<tm1a(KOMP)Wtsi>

Phenotype: additional anastomosis between intracranial vertebral arteries
greater than the expected number of connections between the segments of the vertebral arteries located within the skull
Identifier: MP:0014003
Parent terms: is a abnormal vertebral artery morphology
